# protein tyrosine kinase collagen receptor activity (GO:0038062)

Organism: Mus musculus
Source: miEAA, GO Annotations indirect mature

microRNAs (5):
mmu-miR-882, mmu-miR-714, mmu-miR-185-5p, mmu-miR-3473a, mmu-miR-741-3p
